Organism: Homo sapiens
Source: Enrichr library GO Cellular Component 2026
Set type: genes annotated to a Gene Ontology cellular component
Resource: http://www.geneontology.org/

Genes (9):
- NEK10 (NIMA related kinase 10)
- INSRR (insulin receptor related receptor)
- IRS1 (insulin receptor substrate 1)
- STRADB (STE20 related adaptor beta)
- CAB39 (calcium binding protein 39)
- MAP3K5 (mitogen-activated protein kinase kinase kinase 5)
- INSR (insulin receptor)
- IGF1R (insulin like growth factor 1 receptor)
- STRADA (STE20 related adaptor alpha)

Gene list: Protein Kinase Complex (GO:1902911)
